Organism: Homo sapiens
Source: TransmiR v3, ChIP-seq

Level 1: binding at a predicted promoter (3):
- hsa-mir-12136
- hsa-mir-4793
- hsa-mir-7-3

Transcription factor: ZNF570 (zinc finger protein 570)
